Phenotype: body posture wavelength variant
Species: Caenorhabditis elegans
Database: WormBase phenotype annotations
Description: Animals exhibit variations in body posture with regard to the distance between repeating units of a wave pattern compared to control animals. In C. elegans, characteristic sinusoidal body posture is sinusoidal.
Identifier: WBPhenotype:0002294
Parent terms: is a body posture variant
Child terms with annotated genes: body posture wavelength decreased (157); body posture wavelength increased (89)

Genes whose perturbation gives this phenotype (11):
- dys-1 (Dystrophin;Dystrophin-1): (allele) WBPaper00035538
- mod-5 (Transporter): (allele) WBPaper00043908
- islo-1 (Interactor with SLO-1): (allele) WBPaper00035538
- unc-55 (Nuclear hormone receptor unc-55): (allele) WBPaper00043908
- unc-4 (Homeobox protein unc-4): (allele) WBPaper00043908
- egl-31: (allele) WBPaper00043908
- snf-5 (Sodium-dependent transporter snf-5): (allele) WBPaper00043908
- unc-7 (Innexin;Innexin unc-7): (allele) WBPaper00043908
- egl-23 (Potassium channel domain-containing protein): (allele) WBPaper00043908
- unc-103 (Cyclic nucleotide-binding domain-containing protein;Potassium voltage-gated channel unc-103): (allele) WBPaper00043908
- npr-9 (Galanin-like G-protein coupled receptor npr-9): (allele) WBPaper00043908

Further genes annotated to more specific terms (241):
syg-1, M01A10.7, F55A8.7, C38D9.2, ocr-3, C01G10.20, unc-127, mec-10, sup-9, ins-35, mod-1, ins-25, egl-15, nlp-1, sma-2, dnc-1, sem-4, flp-25, gly-2, egl-36, eat-16, gpa-3, dpy-20, lov-1, C15C8.6,
nhr-95, unc-34, unc-44, egl-50, acr-18, egl-32, unc-8, trpa-1, npr-12, egl-46, gpa-10, Y39B6A.87, acd-2, acc-4, unc-104, gpa-9, snf-1, tbh-1, C25D7.19, 21ur-13027, ser-1, egl-33, unc-29, gpa-17, npr-5,
egl-37, ser-2, asic-1, egg-5, pdl-1, trpa-2, egl-8, egl-13, srp-8, lig-4, egl-44, ets-10, flp-20, flp-9, npr-11, flp-21, acr-19, C29E6.8, egl-1, dat-1, odr-3, egl-20, ZK1290.18, npr-3, 21ur-8078,
lon-2, egl-2, gpa-15, unc-77, unc-79, bas-1, egl-11, gpa-14, F54E4.4, ins-15, flp-16, nlp-14, egas-2, lev-1, tph-1, egl-7, goa-1, zyg-9, egl-40, hcf-1, nlp-20, acr-3, unc-86, F53F10.9, npr-1,
acr-21, egl-4, snf-6, unc-116, unc-108, asp-9, gpa-12, ins-16, unc-31, mir-124, egl-30, acr-15, egl-18, egas-3, 21ur-4646, acr-9, osm-9, gpc-1, egl-27, unc-80, ocrl-1, dop-4, unc-30, unc-89, ins-27,
sng-1, ric-19, unc-9, flp-33, flp-18, 21ur-5158, npr-10, unc-38, unc-98, trp-2, unc-76, snf-11, daf-7, basl-1, C27H5.9, unc-40, nlp-3, npr-20, C27H5.10, unc-37, C02D4.9, unc-75, nlp-12, gpa-13, egl-10,
pkc-1, flp-19, tom-1, egl-28, unc-101, unc-68, gpa-11, egl-14, egl-6, ins-18, C15C8.8, gpa-7, delm-1, unc-63, unc-10, unc-18, unc-32, egl-49, scc-2, trpl-5, nlp-8, ins-28, dop-3, unc-105, nlp-18,
gpa-5, unc-16, flp-13, unc-60, unc-118, unc-69, unc-42, acr-6, trpl-2, acr-7, gpb-2, ins-2, flp-6, delm-2, sma-3, unc-26, tyra-3, vab-7, ser-7, rab-3, egl-12, unc-3, 21ur-4260, acr-2, nlp-15,
gpa-8, unc-2, apb-1, flr-1, del-7, lev-8, 21ur-14233, ins-11, ins-22, ser-6, 21ur-14100, ins-3, tdc-1, egl-17, egl-24, T10A3.5, T10A3.2, 21ur-7268, acd-5, ser-5, egl-21, asic-2, T19A6.1, unc-1, acr-11,
flp-12, unc-14, nca-2, ins-31, unc-115, T14B1.1, K11G12.9, gld-1, cat-2, egl-47, jnk-1, 21ur-2262, egl-5, ocr-4, egl-19, cat-4
